# fatty acid metabolic process (GO:0006631)

Organism: Caenorhabditis elegans
Source: WormEnrichr library GO Biological Process AutoRIF Predicted zscore
Set type: genes predicted for the term from their co-expression with genes already linked to it

Genes (200):
acds-10, ace-2, acl-12, acl-7, acox-1.1, acox-3, acs-14, acs-17, acs-22, acy-3, adah-1, ads-1, adt-2, alh-12, alh-4, alh-5, ampd-1, azin-1, B0272.4, B0303.11, B0395.3, bar-1, brp-1, C08F11.13, C24A3.4,
C27H5.2, C32F10.4, C34F6.10, C44H9.5, C49A9.6, C52E2.5, camt-1, catp-7, ceeh-1, ceeh-2, cest-26, cpna-1, cpz-2, crim-1, ctl-1, ctl-2, cyp-33C7, cyp-34A9, D2030.2, dct-6, dhrs-4, dhs-2, dhs-28, dlk-1, dnj-20,
drh-2, egl-44, egl-8, eppl-1, ets-4, F07H5.5, F21A3.11, F25E5.8, F26A3.4, F28C1.3, F31F7.1, F32B5.6, F40B5.2, F41C3.2, F42G2.2, F45D3.4, F46G10.2, F55H12.3, faah-2, fard-1, fat-2, fat-6, fbxl-1, frm-7, fshr-1,
fut-1, gcp-2.1, gei-1, glc-1, gob-1, gon-2, gpd-2, gpd-3, H10D12.2, hif-1, hir-1, hlh-11, hpd-1, ifb-2, ifo-1, inx-16, ipla-7, itx-1, ivns-1, K03A11.5, K07E3.4, kcc-2, klf-1, klp-4, kola-5,
lfe-2, lgmn-1, lonp-2, lpin-1, mab-31, mak-1, mak-2, maoc-1, math-26, math-3, mfsc-1, mnk-1, mrp-1, nadk-1, ncr-1, ncs-2, ncx-2, nhr-120, nhr-126, nhr-130, nhr-14, nhr-144, nhr-27, nhr-45, nhr-5,
nhr-69, nhr-88, nhr-90, nhx-4, nrfl-1, oac-46, pbo-4, pcp-1, pde-6, pes-4, pes-7, pgp-11, pgp-3, pho-4, plc-2, pmp-2, pmp-4, pmt-1, pnp-1, ppm-2, pqm-1, prx-13, ptr-13, ptr-24, ptr-8,
R07E3.1, R11F4.1, ras-2, rskn-2, saeg-1, scav-1, sek-1, sma-10, sma-6, sma-9, smp-2, soc-2, spig-11, srr-4, str-176, swt-1, T01E8.1, T02C5.1, T10B5.7, T12B3.3, T19D12.2, T19D12.6, T20B3.1, T21C9.6, tax-6,
tep-1, tmem-135, tpa-1, tps-1, tps-2, ucr-2.1, unc-83, unk-1, upb-1, vhp-1, wdr-62, Y15E3A.4, Y32F6B.1, Y47G6A.5, Y51A2D.13, Y54F10AM.8, Y70G10A.3, Y73B6BL.31, ZC190.4, zip-9, zipt-2.1, ZK1290.13, ZK470.2, ZK550.6, zmp-4
